# capillary

Organism: Danio rerio
Source: ZFIN single-gene phenotypes, by affected structure or process
Aspect: zebrafish anatomy

Microvessel of the blood circulation system lined with vascular endothelial cells.

Genes whose perturbation gives this phenotype (2):
- fzd4 (frizzled class receptor 4): (decreased distance capillary) fzd4<zf3345/zf3345>; y1Tg (AB) ZDB-PUB-191001-8
- pdx1 (pancreatic and duodenal homeobox 1): (basement membrane disorganized) pdx1<sa280/sa280>; y1Tg/+ ZDB-PUB-200229-10; (vesicle increased amount) pdx1<sa280/sa280>; y1Tg/+ ZDB-PUB-200229-10

Further genes annotated to more specific terms (15):
apol1 cd2ap dbl hey2 ift70 lmx1bb noto nphs1 nphs2 nup107 pdgfrb plvapb ponzr1 tmem63c tnnt2a

Identifier: ZFA:0005250
Parent terms: is a microcirculatory vessel; part of blood vasculature
Child terms with annotated genes: glomerular capillary (3); pronephric glomerular capillary (11); hypophyseal capillary (1); coronary capillary (1)
